Organism: Drosophila melanogaster
Source: Alliance of Genome Resources disease annotations
Evidence codes: IEA electronic annotation

Associated genes (1):
- cac (cacophony): implicated via orthology, IEA based on CACNA1E (Hsa)

Disease: developmental and epileptic encephalopathy 69
A developmental and epileptic encephalopathy characterized by early-onset refractory seizures, hypotonia, and profoundly impaired development that has material basis in heterozygous mutation in the CACNA1E gene on chromosome 1q25.3.
Identifier: DOID:0112205
Synonyms: CACNA1E-RELATED CONDITION; DEE69; early infantile epileptic encephalopathy 69; EIEE69
Parent terms: is a early infantile epileptic encephalopathy; is a autosomal dominant disease; is a developmental and epileptic encephalopathy
